Compound: THAILANDEPSIN A
Species: Homo sapiens
Database: Probes & Drugs

Targets (6):
- HDAC1 (histone deacetylase 1): biochemical pActivity 5.12
- HDAC2 (histone deacetylase 2): biochemical pActivity 4.41
- HDAC3 (histone deacetylase 3): biochemical pActivity 7.06
- HDAC4 (histone deacetylase 4): biochemical pActivity 4.43
- HDAC6 (histone deacetylase 6): biochemical pActivity 5.54; cellular pActivity 6.0
- NCOR2 (nuclear receptor corepressor 2): biochemical pActivity 4.41
